# mitochondrial matrix

Organism: Drosophila melanogaster
Source: Gene Ontology annotations
Aspect: cellular component
Evidence codes: EXP inferred from experiment; HDA high-throughput direct assay; IBA biological aspect of ancestor; IC inferred by curator; IDA direct assay; IEA electronic annotation; IPI physical interaction; ISM sequence model; ISS sequence or structural similarity; NAS non-traceable author statement; TAS traceable author statement

The gel-like material, with considerable fine structure, that lies in the matrix space, or lumen, of a mitochondrion. It contains the enzymes of the tricarboxylic acid cycle and, in some organisms, the enzymes concerned with fatty acid oxidation.

Genes annotated directly (107):
- MagR (Magnetic receptor): is active in, NAS PMID:29491838
- CG32857 (uncharacterized protein): is active in, NAS PMID:29491838 | located in, ISS
- Lrpprc2 (Leucine-rich pentatricopeptide repeat containing 2): is active in, IC PMID:25428350
- Egm (Enigma): located in, IDA PMID:26362788
- RNaseZ (Ribonuclease Z): is active in, IC PMID:34199774
- CG32500 (uncharacterized protein): is active in, NAS PMID:29491838 | located in, ISS
- ND-42 (NADH dehydrogenase (ubiquinone) 42 kDa subunit): located in, EXP PMID:23509070; EXP PMID:28683319; IEA
- Etfb (Electron transfer flavoprotein beta subunit): is active in, NAS PMID:15693940 | located in, ISS; IEA
- Grx5 (Glutaredoxin 5): is active in, NAS PMID:29491838; IBA | located in, ISS; ISM PMID:36203893
- IscU (Iron-sulfur cluster assembly enzyme): is active in, IC PMID:29491838; IBA | located in, ISS
- mt:tRNA:Lys-CTT (mitochondrial transfer RNA:Lysine-CTT): is active in, ISM PMID:35789696
- sra (sarah): located in, IDA PMID:16222229
- CG4619 (uncharacterized protein): is active in, IBA | located in, IDA PMID:26362788
- mt:tRNA:Gly-TCC (mitochondrial transfer RNA:Glycine-TCC): is active in, ISM PMID:35789696
- CG7791 (uncharacterized protein): is active in, NAS PMID:12191769; IBA
- Hsc70-5 (Heat shock protein 70 cognate 5): is active in, NAS PMID:29491838; ISS
- Mrm2 (Mitochondrial rRNA methyltransferase 2): is active in, IC PMID:35177605
- Slimp (Seryl-tRNA synthetase-like insect mitochondrial protein): is active in, IDA PMID:30943413
- Prx3 (Peroxiredoxin 3): is active in, TAS PMID:20869434
- Mcad (Medium-chain acyl-CoA dehydrogenase): located in, EXP PMID:29563254; IEA
- scu (scully): is active in, IDA PMID:27131785; IC PMID:34199774
- Tcs4 (Threonyl-carbamoyl synthesis 4): is active in, ISS PMID:25629598
- CG8043 (uncharacterized protein): is active in, NAS PMID:29491838; ISS; IBA
- CG13850 (uncharacterized protein): is active in, IPI with angel PMID:36180430; IBA | located in, ISS
- Acat1 (Acetyl-CoA acetyltransferase 1): is active in, HDA PMID:19317464
- Fdx1 (Ferredoxin 1): is active in, NAS PMID:29491838 | located in, ISS; IEA
- mt:tRNA:Leu-TAG (mitochondrial transfer RNA:Leucine-TAG): is active in, ISM PMID:35789696
- Dld: is active in, ISS | located in, NAS PMID:38741935
- pn (prune): is active in, IDA PMID:25648146
- CG33502 (uncharacterized protein): is active in, NAS PMID:29491838 | located in, ISS
- mt:tRNA:Ile-GAT (mitochondrial transfer RNA:Isoleucine-GAT): is active in, ISM PMID:35789696
- mt:tRNA:Ser-GCT (mitochondrial transfer RNA:Serine-GCT): is active in, ISM PMID:35789696
- mt:tRNA:Met-CAT (mitochondrial transfer RNA:Methionine-CAT): is active in, ISM PMID:35789696
- mTerf3 (mitochondrial transcription termination factor 3): located in, IDA PMID:23300484
- Idh3a (Isocitrate dehydrogenase 3a): is active in, EXP PMID:29281828
- Dcp-1 (Death caspase-1): located in, IDA PMID:24862573
- Pka-C1 (Protein kinase, cAMP-dependent, catalytic subunit 1): is active in, IDA PMID:25648146
- CG34140 (uncharacterized protein): is active in, IBA | located in, IDA PMID:26362788; IEA
- dare (defective in the avoidance of repellents): is active in, NAS PMID:29491838
- CG4611 (uncharacterized protein): is active in, ISS; IBA | located in, ISS
- mt:tRNA:Glu-TTC (mitochondrial transfer RNA:Glutamic acid-TTC): is active in, ISM PMID:35789696
- CG10588 (uncharacterized protein): is active in, ISS; IBA
- Tina-1 (Troponin C-akin-1): located in, IDA PMID:26362788
- grim (grim): located in, IDA PMID:12093734
- CG13623 (uncharacterized protein): is active in, NAS PMID:29491838 | located in, ISS
- SLIRP1 (SRA stem-loop interacting RNA binding protein 1): is active in, TAS PMID:28814717; ISS
- ClpP (Caseinolytic protease proteolytic subunit): is active in, IC PMID:28814717
- ClpX (Caseinolytic protease chaperone subunit): is active in, IC PMID:28814717; IBA
- rec (recombination-defective): located in, EXP PMID:36355348; IEA
- rswl (roswell): is active in, IDA PMID:27131785; IC PMID:34199774
- angel (angel): is active in, IDA PMID:36180430; IBA
- P32 (P32): is active in, IBA | located in, IEA; ISS
- wal (walrus): is active in, NAS PMID:15693940 | located in, ISS; IEA
- mt:tRNA:Val-TAC (mitochondrial transfer RNA:Valine-TAC): is active in, ISM PMID:35789696
- Hsp22 (Heat shock protein 22): located in, IDA PMID:10896659
- BckdhA (Branched chain keto acid dehydrogenase E1 subunit alpha): located in, NAS PMID:38741935; IEA
- Trap1 (Trap1): is active in, IDA PMID:23328674; IDA PMID:26631731 | located in, ISS; IEA
- mt:tRNA:Ala-TGC (mitochondrial transfer RNA:Alanine-TGC): is active in, ISM PMID:35789696
- Nrd1 (Nardilysin): is active in, IDA PMID:28017472; IBA
- mAcon1 (Mitochondrial aconitase 1): is active in, IC PMID:23438437 | located in, ISS
- MTPAP (mitochondrial poly(A) polymerase): is active in, IC PMID:27176048
- Srlp (Spliceosome-ribosome linker protein): located in, IDA PMID:26362788
- PolG1 (DNA polymerase gamma subunit 1): located in, NAS PMID:15537632
- mt:tRNA:His-GTG (mitochondrial transfer RNA:Histidine-GTG): is active in, ISM PMID:35789696
- mt:tRNA:Asp-GTC (mitochondrial transfer RNA:Aspartic acid-GTC): is active in, ISM PMID:35789696
- mt:tRNA:Phe-GAA (mitochondrial transfer RNA:Phenylalanine-GAA): is active in, ISM PMID:35789696
- Fer3HCH (Ferritin 3 heavy chain homologue): is active in, IDA PMID:16571656
- P5CDh1 (delta-1-Pyrroline-5-carboxylate dehydrogenase 1): is active in, IBA | located in, TAS PMID:21168532
- mt:tRNA:Gln-TTG (mitochondrial transfer RNA:Glutamine-TTG): is active in, ISM PMID:35789696
- Fpps (Farnesyl pyrophosphate synthase): is active in, IBA | located in, IDA PMID:17198737
- CG7849 (uncharacterized protein): is active in, ISS; IBA
- Fdx2 (Ferredoxin 2): is active in, NAS PMID:29491838 | located in, ISS
- CG7920 (uncharacterized protein): located in, IDA PMID:26362788
- mt:tRNA:Ser-TGA (mitochondrial transfer RNA:Serine-TGA): is active in, ISM PMID:35789696
- Nt5c (5' nucleotidase C): located in, ISM
- Nfs1 (Nfs1 cysteine desulfurase): is active in, IC PMID:29491838
- Gdh (Glutamate dehydrogenase): is active in, IPI with Nrd1 PMID:28017472 | located in, IEA
- Ogdh (Oxoglutarate dehydrogenase): is active in, IDA PMID:28017472
- Hsc20 (Heat shock protein cognate 20): is active in, NAS PMID:29491838
- Sod2 (Superoxide dismutase 2 (Mn)): located in, IEA; ISS
- Prx5 (Peroxiredoxin 5): is active in, TAS PMID:20869434
- bcn92 (bcn92): is active in, IC PMID:29491838
- Idh (Isocitrate dehydrogenase): is active in, IC PMID:28827794
- mt:tRNA:Thr-TGT (mitochondrial transfer RNA:Threonine-TGT): is active in, ISM PMID:35789696
- CG8728 (uncharacterized protein): is active in, NAS PMID:12191769 | located in, IEA
- bsf (bicoid stability factor): is active in, IC PMID:28814717 | located in, ISS
- GatA (Glutamyl-tRNA amidotransferase, subunit A): is active in, NAS PMID:26761199
- Mocs1 (Molybdenum cofactor synthesis 1): is active in, TAS PMID:29491838 | located in, ISS; IEA
- Dbct (Dihydrolipoamide branched chain transacylase E2): is active in, ISS | located in, NAS PMID:38741935; IEA
- mt:tRNA:Trp-TCA (mitochondrial transfer RNA:Tryptophan-TCA): is active in, ISM PMID:35789696
- CG31126 (uncharacterized protein): is active in, NAS PMID:29491838 | located in, ISS
- BckdhB (Branched chain keto acid dehydrogenase E1 subunit beta): located in, NAS PMID:38741935; IEA
- Gpo1 (Glycerophosphate oxidase 1): is active in, ISM PMID:19995805
- CG17221 (uncharacterized protein): is active in, ISS PMID:37884807 | located in, IEA
- Gpo3 (Glycerophosphate oxidase 3): is active in, ISM PMID:19995805
- SLIRP2 (SRA stem-loop interacting RNA binding protein 2): is active in, IC PMID:25428350
- PolG2 (DNA polymerase gamma subunit 2): located in, NAS PMID:15537632
- mldr (mulder): is active in, IDA PMID:27131785; IC PMID:34199774
- Exd2 (Exonuclease 3'-5' domain-containing 2): is active in, IDA PMID:29335528; IBA | located in, IEA
- Idh3b (Isocitrate dehydrogenase 3b): located in, IDA PMID:28104670
- mt:tRNA:Cys-GCA (mitochondrial transfer RNA:Cysteine-GCA): is active in, ISM PMID:35789696
- l(2)10685 (lethal (2) 10685): is active in, TAS PMID:41188020; IBA | located in, ISS
- Pdhb (Pyruvate dehydrogenase E1 beta subunit): located in, EXP PMID:29501567; IEA
- sni (sniffer): located in, IDA PMID:26362788
- mt:tRNA:Tyr-GTA (mitochondrial transfer RNA:Tyrosine-GTA): is active in, ISM PMID:35789696
- Fpgs1 (Folylpolyglutamate synthase 1): is active in, ISS | located in, IEA
- mt:tRNA:Leu-TAA (mitochondrial transfer RNA:Leucine-TAA): is active in, ISM PMID:35789696

Genes annotated directly: located in, IEA (17):
- CG11498 (uncharacterized protein)
- CG12895 (uncharacterized protein)
- CG14757 (uncharacterized protein)
- CG3902 (uncharacterized protein)
- CG4592 (uncharacterized protein)
- CG4594 (uncharacterized protein)
- CG4598 (uncharacterized protein)
- CG8778 (uncharacterized protein)
- CG9547 (uncharacterized protein)
- LKRSDH (Lysine ketoglutarate reductase/saccharopine dehydrogenase)
- mRpS16 (mitochondrial ribosomal protein S16)
- Pdk (Pyruvate dehydrogenase kinase)
- PheRS-m (Phenylalanyl-tRNA synthetase, mitochondrial)
- Ppat-Dpck (Bifunctional Phosphopantetheine adenylyltransferase - Dephospho-CoA kinase)
- qless (qless)
- slgA (sluggish A)
- T3dh (Type III alcohol dehydrogenase)

Genes annotated directly: located in, ISS (43):
- CG4884 (uncharacterized protein)
- Dhfr (Dihydrofolate reductase)
- CG13126 (uncharacterized protein)
- Gabat (gamma-aminobutyric acid transaminase)
- CG42380 (uncharacterized protein)
- CG3603 (uncharacterized protein)
- CG4553 (uncharacterized protein)
- CG6638 (uncharacterized protein)
- fig (fos intronic gene)
- Shmt (Serine hydroxymethyl transferase)
- Aldh (Aldehyde dehydrogenase)
- Arc42 (Activator-recruited cofactor subunit 42)
- CG2059 (uncharacterized protein)
- Hmgs (HMG Coenzyme A synthase)
- CG1638 (uncharacterized protein)
- CG15283 (uncharacterized protein)
- Alas (Aminolevulinate synthase)
- CG14130 (uncharacterized protein)
- CG14717 (uncharacterized protein)
- CG15035 (uncharacterized protein)
- Fum2 (Fumarase 2)
- l(2)k14505 (lethal (2) k14505)
- CG34117 (uncharacterized protein)
- CG12091 (uncharacterized protein)
- yip2 (yippee interacting protein 2)
- Bcat (Branched chain amino acid transaminase)
- CG1635 (uncharacterized protein)
- PolrMT (RNA polymerase mitochondrial)
- Dbp21E2 (DEAD box protein 21E2)
- Fum1 (Fumarase 1)
- PNPase (Polynucleotide phosphorylase)
- Mthfs (Methenyltetrahydrofolate synthetase)
- TFAM (mitochondrial transcription factor A)
- Mccc1 (Methylcrotonoyl-CoA carboxylase 1)
- CG5757 (uncharacterized protein)
- CG1774 (uncharacterized protein)
- CG8206 (uncharacterized protein)
- mAcon2 (Mitochondrial aconitase 2)
- tzn (tenzing norgay)
- CG10340 (uncharacterized protein)
- Suv3 (Suv3 helicase)
- CG13771 (uncharacterized protein)
- CG10214 (uncharacterized protein)

Genes annotated directly: is active in, IBA | located in, IEA (7):
- Hsp60B (Heat shock protein 60B)
- TrpRS-m (Tryptophanyl-tRNA synthetase, mitochondrial)
- Hsp60C (Heat shock protein 60C)
- CG14740 (uncharacterized protein)
- Lon (Lon protease)
- CG6432 (uncharacterized protein)
- Hsp60A (Heat shock protein 60A)

Genes annotated directly: located in, ISS; IEA (10):
Oat, Mccc2, Roe1, Sdhaf3, MetRS-m, waw, nmdyn-D6, TyrRS-m, CG31759, Sirup

Genes annotated directly: is active in, IC | located in, IEA (4):
- beg (bad egg)
- mEFG1 (mitochondrial translation elongation factor G 1)
- mEFTu1 (mitochondrial translation elongation factor Tu 1)
- mRRF2 (mitochondrial ribosome recycling factor 2)

Genes annotated directly: is active in, ISS (34):
bb8, CG10628, CG10914, CG11771, CG11980, CG12379, CG13390, CG14100, CG15916, CG17141, CG2100, CG32026, CG33791, CG3483, CG3999, CG6321, CG6345, CG6415, CRIF, fh, Flad1, Flad2, Fpgs2, GstZ1, GstZ2,
HINT1, Idh3g, Mdh2, Men-b, Mettl2, P5CS, PCB, ppl, Tmlh

Genes annotated directly: is active in, IBA (13):
- Nbr (Nibbler)
- CG2124 (uncharacterized protein)
- CG3626 (uncharacterized protein)
- Hsp60D (Heat shock protein 60D)
- CG11267 (uncharacterized protein)
- Pdha (Pyruvate dehydrogenase E1 alpha subunit)
- mTerf5 (mitochondrial transcription termination factor 5)
- CG7024 (uncharacterized protein)
- mTTF (mitochondrial transcription termination factor)
- CG9920 (uncharacterized protein)
- CG31643 (uncharacterized protein)
- CG46459 (uncharacterized protein)
- P5CDh2 (delta-1-Pyrroline-5-carboxylate dehydrogenase 2)

Genes annotated directly: is active in, IBA | located in, ISS; IEA (6):
- CG3107 (uncharacterized protein)
- kdn (knockdown)
- Ak3 (Adenylate kinase 3)
- CG32281 (uncharacterized protein)
- CG34150 (uncharacterized protein)
- Sirt4 (Sirtuin 4)

Genes annotated directly: is active in, IC (17):
- blp (black pearl)
- CG11779 (uncharacterized protein)
- CG13458 (uncharacterized protein)
- CG15390 (uncharacterized protein)
- CG1750 (uncharacterized protein)
- CG30100 (uncharacterized protein)
- CG4957 (uncharacterized protein)
- CG5116 (uncharacterized protein)
- CG6094 (uncharacterized protein)
- CG7394 (uncharacterized protein)
- CG9581 (uncharacterized protein)
- GatC (Glutamyl-tRNA amidotransferase, subunit C)
- mEFTs (mitochondrial translation elongation factor Ts)
- mIF2 (mitochondrial translation initiation factor 2)
- mIF3 (mitochondrial translation initiation factor 3)
- mRRF1 (mitochondrial ribosome recycling factor 1)
- UQCR-C1 (Ubiquinol-cytochrome c reductase core protein 1)

Genes annotated directly: is active in, IBA | located in, ISS (6):
- CG12375 (uncharacterized protein)
- CG14683 (uncharacterized protein)
- CG7488 (uncharacterized protein)
- mtTFB1 (Mitochondrial Transcription Factor B1)
- mtTFB2 (mitochondrial transcription factor B2)
- Sardh (Sarcosine dehydrogenase)

Complexes and other annotated entities (2):
- Mitochondrial DNA polymerase gamma complex: located in, NAS PMID:15537632
- Mitochondrial 2-oxoisovalerate dehydrogenase complex: located in, NAS PMID:38741935

Further genes annotated to more specific terms (94):
- mRpL24 (mitochondrial ribosomal protein L24)
- mRpL14 (mitochondrial ribosomal protein L14)
- mRpL22 (mitochondrial ribosomal protein L22)
- mRpL1 (mitochondrial ribosomal protein L1)
- mRpL34 (mitochondrial ribosomal protein L34)
- mRpS6 (mitochondrial ribosomal protein S6)
- mRpL45 (mitochondrial ribosomal protein L45)
- mt:srRNA (mitochondrial small ribosomal RNA)
- CG32727 (uncharacterized protein)
- mRpL37 (mitochondrial ribosomal protein L37)
- Mtpalpha (Mitochondrial trifunctional protein alpha subunit)
- mRpS11 (mitochondrial ribosomal protein S11)
- mRpL2 (mitochondrial ribosomal protein L2)
- mRpL19 (mitochondrial ribosomal protein L19)
- mRpL18 (mitochondrial ribosomal protein L18)
- mRpS18A (mitochondrial ribosomal protein S18A)
- mRpL46 (mitochondrial ribosomal protein L46)
- mRpS30 (mitochondrial ribosomal protein S30)
- mRpL55 (mitochondrial ribosomal protein L55)
- mRpL11 (mitochondrial ribosomal protein L11)
- mRpL30 (mitochondrial ribosomal protein L30)
- mRpS17 (mitochondrial ribosomal protein S17)
- mRpS35 (mitochondrial ribosomal protein S35)
- CG3408 (uncharacterized protein)
- mRpS9 (mitochondrial ribosomal protein S9)
- mRpL40 (mitochondrial ribosomal protein L40)
- mRpL47 (mitochondrial ribosomal protein L47)
- mRpL13 (mitochondrial ribosomal protein L13)
- mRpL3 (mitochondrial ribosomal protein L3)
- mRpL38 (mitochondrial ribosomal protein L38)
- mRpS21 (mitochondrial ribosomal protein S21)
- Pdp (Pyruvate dehydrogenase phosphatase)
- mRpS5 (mitochondrial ribosomal protein S5)
- bor (belphegor)
- mRpL49 (mitochondrial ribosomal protein L49)
- mt:lrRNA (mitochondrial large ribosomal RNA)
- mRpL51 (mitochondrial ribosomal protein L51)
- mRpS22 (mitochondrial ribosomal protein S22)
- mRpS24 (mitochondrial ribosomal protein S24)
- CrebA (Cyclic-AMP response element binding protein A)
- mRpS31 (mitochondrial ribosomal protein S31)
- PolQ (DNA polymerase theta)
- mRpL10 (mitochondrial ribosomal protein L10)
- mRpL33 (mitochondrial ribosomal protein L33)
- POLDIP2 (Polymerase (DNA-directed), delta interacting protein 2)
- tko (technical knockout)
- mRpS26 (mitochondrial ribosomal protein S26)
- mRpL21 (mitochondrial ribosomal protein L21)
- mRpL35 (mitochondrial ribosomal protein L35)
- CG4882 (uncharacterized protein)
- mRpS14 (mitochondrial ribosomal protein S14)
- mRpL17 (mitochondrial ribosomal protein L17)
- CG14450 (uncharacterized protein)
- mRpS23 (mitochondrial ribosomal protein S23)
- mRpS33 (mitochondrial ribosomal protein S33)
- CG12848 (uncharacterized protein)
- mRpL36 (mitochondrial ribosomal protein L36)
- mRpL48 (mitochondrial ribosomal protein L48)
- mRpL52 (mitochondrial ribosomal protein L52)
- CG1409 (uncharacterized protein)
- mRpL50 (mitochondrial ribosomal protein L50)
- mRpL16 (mitochondrial ribosomal protein L16)
- Top3alpha (Topoisomerase 3alpha)
- mRpS28 (mitochondrial ribosomal protein S28)
- mRpL23 (mitochondrial ribosomal protein L23)
- Mtpbeta (Mitochondrial trifunctional protein beta subunit)
- mRpL27 (mitochondrial ribosomal protein L27)
- mRpL54 (mitochondrial ribosomal protein L54)
- mRpL42 (mitochondrial ribosomal protein L42)
- Jig (Jig)
- mRpL53 (mitochondrial ribosomal protein L53)
- mRpL9 (mitochondrial ribosomal protein L9)
- bonsai (bonsai)
- mRpL28 (mitochondrial ribosomal protein L28)
- mRpL20 (mitochondrial ribosomal protein L20)
- mRpL43 (mitochondrial ribosomal protein L43)
- mRpL15 (mitochondrial ribosomal protein L15)
- mtSSB (mitochondrial single stranded DNA-binding protein)
- mRpS2 (mitochondrial ribosomal protein S2)
- mRpS7 (mitochondrial ribosomal protein S7)
- mRpS29 (mitochondrial ribosomal protein S29)
- mRpL4 (mitochondrial ribosomal protein L4)
- mRpL39 (mitochondrial ribosomal protein L39)
- mRpL44 (mitochondrial ribosomal protein L44)
- mRpS34 (mitochondrial ribosomal protein S34)
- mRpL41 (mitochondrial ribosomal protein L41)
- mRpS18C (mitochondrial ribosomal protein S18C)
- mtDNA-helicase (mitochondrial DNA helicase)
- mRpL32 (mitochondrial ribosomal protein L32)
- mRpS18B (mitochondrial ribosomal protein S18B)
- mRpS10 (mitochondrial ribosomal protein S10)
- mRpS25 (mitochondrial ribosomal protein S25)
- CG14817 (uncharacterized protein)
- mRpL12 (mitochondrial ribosomal protein L12)

Identifier: GO:0005759
Synonyms: mitochondrial lumen
Parent terms: is a intracellular organelle lumen; part of mitochondrion
Child terms with annotated genes: PAM complex, Tim23 associated import motor (7); gamma DNA polymerase complex (2); mitochondrial ribosome (82); mitochondrial endopeptidase Clp complex (2); mitochondrial fatty acid beta-oxidation multienzyme complex (2); mitochondrial processing peptidase complex (2); mitochondrial electron transfer flavoprotein complex (2); mitochondrial pyruvate dehydrogenase (lipoamide) phosphatase complex (2); mitochondrial nucleoid (14)
